# Spinal Muscular Atrophy

Organism: Homo sapiens
Source: Enrichr library DisGeNET
Set type: genes associated with a disease
Resource: https://www.disgenet.org

Genes (195):
ABCB6, ACTB, ACVR2B, AGRP, AHSA1, AIMP2, AKT1, ALB, ALPI, ANG, ANXA1, APOE, AR, ARHGAP22, ARSF, ARTN, ASAH1, ASCC1, ATP6V1B2, ATP7A, ATXN2, BCL10, BCL2, BCL2L1, BDNF,
BEST1, BICD1, BICD2, BRD2, CARD16, CARM1, CASP8, CAT, CCL2, CCN2, CD36, CD47, CDCA5, CDK5, CDK5R1, CELF2, CHCHD10, CHML, CHODL, COIL, COPA, CPM, CREB1, CRK, CTF1,
CYP4V2, DCAF7, DCPS, DDX20, DES, DMD, DNAJB2, DYNC1H1, EEF1D, EGF, ELK1, ERBB4, ERCC2, ERCC3, EXOSC8, FBXO38, FCN2, FOXO1, FST, FUS, FUT1, GARS1, GCG, GCHFR, GEMIN2,
GEMIN4, GEMIN6, GEMIN8, GJB1, GRAP2, GRIN2A, GTF2H1, GTF2H2, GTF2H3, GTF2H4, GTF2H5, GUSBP1, H2AX, HDAC2, HDAC4, HDAC9, HEXA, HNRNPA1, HNRNPA1P10, HNRNPR, HTRA2, IAPP, IFI44, IGF1, IGF1R,
IGFALS, IGHMBP2, IL12A, INHBE, KCNH4, KCNH8, KDSR, KHDRBS1, KHSRP, KIF1B, LIX1, LOC100653061, LOC647859, LSM2, MAD2L1BP, MAGT1, MAP1B, MAPK1, MAPK10, MAPK14, MIR146A, MIR206, MIR375, MNAT1, MSTN,
MYH7, MYOG, NAIP, NCOR2, NHERF2, NRG1, NUCLEOLIN, OXA1L, PART1, PAX3, PAX7, PFN1, PLA1A, PLEKHG5, PLS3, PML, PNO1, POLDIP2, POTEF, PRMT5, PSMC6, PSMD4, PTBP1, PTEN, PVALB,
RAX2, RBMS3, RNF19A, RNPC3, RNU4ATAC, RNU6ATAC, RPL9, SCAF11, SCO2, SERF1A, SERF1B, SIGMAR1, SLC23A2, SMA4, SMN1, SMN2, SOCS2, SOD1, SPPM, SRRM2, SRSF1, STAT5A, STAT5B, STRAP, SYNCRIP,
TARDBP, TBCE, TIA1, TK2, TP53, TRA2B, TRH, TRIP4, TRPV4, TTN, UBA1, UPK3B, VAPB, VDAC2, VIM, VPS54, VRK1, WDR77, ZEB2, ZPR1
